Organism: Macaca mulatta
Source: Gene Ontology annotations
Aspect: biological process
Evidence codes: IEA electronic annotation

Genes annotated directly (2):
- LHX1 (LIM homeobox 1): involved in, IEA
- GATA3 (GATA binding protein 3): involved in, IEA

Further genes annotated to more specific terms (2):
- BMP4 (bone morphogenetic protein 4)
- OSR1 (odd-skipped related transcription factor 1)

GO term: nephric duct morphogenesis
The process in which the anatomical structures of the nephric duct are generated and organized. A nephric duct is a tube that drains a primitive kidney.
Identifier: GO:0072178
Parent terms: is a epithelial tube morphogenesis; part of nephric duct development
Child terms with annotated genes: nephric duct elongation (1); nephric duct formation (2); mesonephric duct morphogenesis (1)
